Organism: Homo sapiens
Source: miEAA, GO Annotations indirect mature

microRNAs (11):
hsa-miR-1-3p, hsa-miR-1245a, hsa-miR-16-5p, hsa-miR-335-5p, hsa-miR-4638-5p, hsa-miR-4765, hsa-miR-615-3p, hsa-miR-640, hsa-miR-6790-3p, hsa-miR-6821-3p, hsa-miR-8079

microRNA set: regulation of serotonin biosynthetic process (GO:1905627)
